Organism: Homo sapiens
Source: Enrichr library GeDiPNet 2023
Set type: genes associated with a disease
Resource: http://gedipnet.bicnirrh.res.in/

Genes (15):
- NOTCH3 (notch receptor 3)
- KDM1A (lysine demethylase 1A)
- RUNX2 (RUNX family transcription factor 2)
- SETD2 (SET domain containing 2, histone lysine methyltransferase)
- SH2B1 (SH2B adaptor protein 1)
- HMGA2 (high mobility group AT-hook 2)
- CCNQ (cyclin Q)
- ABCA1 (ATP binding cassette subfamily A member 1)
- DKK1 (dickkopf Wnt signaling pathway inhibitor 1)
- DDR2 (discoidin domain receptor tyrosine kinase 2)
- LEMD3 (LEM domain containing 3)
- NFIA (nuclear factor I A)
- ACY1 (aminoacylase 1)
- NOTCH2 (notch receptor 2)
- CTNNB1 (catenin beta 1)

Gene set: Syringomyelia
